transposon silencing variant WBPhenotype:0000745
Caenorhabditis elegans, WormEnrichr library RNAi Phenotypes WormBase 2018

Set type: genes associated with a phenotype

Genes (29):
- ppw-2 (Piwi domain-containing protein)
- rae-1 (mRNA export factor rae-1)
- F55F8.3 (Periodic tryptophan protein 2 homolog)
- pab-1 (Polyadenylate-binding protein)
- rpl-38 (Large ribosomal subunit protein eL38)
- nol-58 (Nop domain-containing protein)
- C28A5.1 (Ig-like domain-containing protein)
- C08F8.2 (ATP-dependent RNA helicase SUV3 homolog, mitochondrial)
- rpl-36 (Large ribosomal subunit protein eL36)
- H06I04.3 (Putative rRNA methyltransferase;rRNA methyltransferase)
- tufm-1 (Elongation factor Tu, mitochondrial)
- aco-2 (putative aconitate hydratase, mitochondrial)
- mut-16 (MUTator)
- phb-2 (Mitochondrial prohibitin complex protein 2)
- idha-1 (putative isocitrate dehydrogenase)
- trmt-6 (tRNA (adenine(58)-N(1))-methyltransferase non-catalytic subunit TRM6)
- ucr-2.3 (Peptidase M16 N-terminal domain-containing protein)
- nap-1 (Nucleosome assembly protein 1-like 1)
- lgc-31 (Neur_chan_memb domain-containing protein;Neurotransmitter-gated ion-channel transmembrane domain-containing protein)
- K07A12.5 (MBD domain-containing protein;Pre-mRNA-splicing factor SLU7;Pre-mRNA-splicing factor SYF2)
- lias-1 (Lipoyl synthase, mitochondrial)
- Y77E11A.7 (Dynein heavy chain;Dynein heavy chain 1, axonemal;PHD finger protein 10;SET domain-containing protein)
- npp-4 (Nucleoporin p58/p45)
- C28A5.2 (REJ domain-containing protein)
- nol-56 (Nucleolar protein 56)
- asb-1 (ATP synthase F(0) complex subunit B1, mitochondrial)
- eef-1G (putative elongation factor 1-gamma)
- asg-1 (putative ATP synthase subunit g 1, mitochondrial)
- tin-44 (putative mitochondrial import inner membrane translocase subunit tin-44)
